# extrinsic apoptotic signaling pathway via death domain receptors

Organism: Mus musculus
Source: miEAA, miRPathDB GO Biological process mature

microRNAs (1):
mmu-miR-1a-3p
